Phenotype: Hypoglycemia
Organism: Homo sapiens
Source: Human Phenotype Ontology gene annotations
A decreased concentration of glucose in the blood.
Identifier: HP:0001943
Synonyms: Hypoglycaemia; Low blood sugar
Parent terms: is a Abnormal blood glucose concentration
Child terms with annotated genes: Nonketotic hypoglycemia (13); Hypoketotic hypoglycemia (15); Recurrent hypoglycemia (24); Neonatal hypoglycemia (56); Hypoglycemic seizures (28); Fasting hypoglycemia (23); Reactive hypoglycemia (7); Ketotic hypoglycemia (12)

Genes with this phenotype in their diseases (222):
- AAAS: Triple A syndrome (ORPHA:869, frequent)
- ABCC8: hypoglycemia, leucine-induced (OMIM:240800, 1/1)
- ACAD9: acyl-CoA dehydrogenase 9 deficiency (OMIM:611126)
- ACADM: Medium chain acyl-CoA dehydrogenase deficiency (ORPHA:42, occasional); medium chain acyl-CoA dehydrogenase deficiency (OMIM:201450)
- ACADSB: 2-methylbutyryl-CoA dehydrogenase deficiency (OMIM:610006)
- ACAT1: Beta-ketothiolase deficiency (ORPHA:134, occasional)
- ACSF3: Combined malonic and methylmalonic acidemia (ORPHA:289504, occasional)
- AGL: Glycogen storage disease due to glycogen debranching enzyme deficiency (ORPHA:366, very frequent); glycogen storage disease III (OMIM:232400)
- AKT2: hypoinsulinemic hypoglycemia and body hemihypertrophy (OMIM:240900, 2/3)
- ALDH7A1: Pyridoxine-dependent-developmental and epileptic encephalopathy (ORPHA:3006, very rare)
- ALDOB: hereditary fructose intolerance (OMIM:229600)
- ALG12 (ALG12 alpha-1,6-mannosyltransferase): ALG12-congenital disorder of glycosylation (OMIM:607143, 1/1)
- ALPK3: cardiomyopathy, familial hypertrophic 27 (OMIM:618052, 2/2)
- ASXL2: Shashi-Pena syndrome (OMIM:617190, 3/6)
- ATIC: AICA-ribosiduria (OMIM:608688, 1/1)
- ATP5F1D: mitochondrial complex V (ATP synthase) deficiency, nuclear type 5 (OMIM:618120, 2/2)
- ATP7A: Menkes disease (ORPHA:565, occasional)
- AUH: 3-methylglutaconic aciduria type 1 (ORPHA:67046, occasional)
- BCKDHA: maple syrup urine disease type 1A (OMIM:248600)
- BCS1L (BCS1 ubiquinol-cytochrome c reductase complex chaperone): mitochondrial complex III deficiency nuclear type 1 (OMIM:124000, 2/2)
- CA5A: hyperammonemic encephalopathy due to carbonic anhydrase VA deficiency (OMIM:615751, 4/4)
- CACNA1C: Timothy syndrome (OMIM:601005, 7/17)
- CAMKMT: 2p21 microdeletion syndrome (ORPHA:163693, occasional)
- CDKN1C: Silver-Russell syndrome due to a point mutation (ORPHA:397590, occasional)
- CDON: Pituitary stalk interruption syndrome (ORPHA:95496, frequent)
- COG7: COG7-congenital disorder of glycosylation (OMIM:608779, 1/3)
- COG8: COG8-CDG (ORPHA:95428, occasional)
- COX11: mitochondrial complex IV deficiency, nuclear type 23 (OMIM:620275, 1/2)
- COX16: mitochondrial complex IV deficiency, nuclear type 22 (OMIM:619355, 2/2)
- CPT1A: Carnitine palmitoyl transferase 1A deficiency (ORPHA:156, very frequent)
- CPT2: carnitine palmitoyl transferase II deficiency, neonatal form (OMIM:608836, 1/2)
- CTDP1: Congenital cataracts-facial dysmorphism-neuropathy syndrome (ORPHA:48431, occasional)
- CYB561: orthostatic hypotension 2 (OMIM:618182, 2/2)
- CYC1: mitochondrial complex III deficiency nuclear type 6 (OMIM:615453, 1/2)
- CYP21A2: classic congenital adrenal hyperplasia due to 21-hydroxylase deficiency (OMIM:201910)
- DAP3 (death associated protein 3): Perrault syndrome 7 (OMIM:621101, 1/2)
- DBH: Dopamine beta-hydroxylase deficiency (ORPHA:230, frequent)
- DDC: Aromatic L-amino acid decarboxylase deficiency (ORPHA:35708, occasional)
- DGUOK: mitochondrial DNA depletion syndrome 3 (hepatocerebral type) (OMIM:251880)
- DIS3L2: Perlman syndrome (OMIM:267000, 2/5)
- DLD: Pyruvate dehydrogenase E3 deficiency (ORPHA:2394, frequent); pyruvate dehydrogenase E3 deficiency (OMIM:246900)
- DMXL2: polyendocrine-polyneuropathy syndrome (OMIM:616113, 3/3); Polyendocrine-polyneuropathy syndrome (ORPHA:453533, frequent)
- EHHADH: Primary Fanconi renotubular syndrome (ORPHA:3337, very rare)
- EIF2S3: MEHMO syndrome (OMIM:300148)
- ETFA: multiple acyl-CoA dehydrogenase deficiency (OMIM:231680)
- ETFB: multiple acyl-CoA dehydrogenase deficiency (OMIM:231680)
- ETFDH: multiple acyl-CoA dehydrogenase deficiency (OMIM:231680)
- FAH: tyrosinemia type I (OMIM:276700, 9/18)
- FARSB: Rajab interstitial lung disease with brain calcifications 1 (OMIM:613658, 1/1)
- FBP1: Fructose-1,6-bisphosphatase deficiency (ORPHA:348, very frequent); fructose-1,6-bisphosphatase deficiency (OMIM:229700, 1/1)
- FBXO22: Tayoun-Maawali syndrome (OMIM:621184, 1/14)
- FDXR: multiple mitochondrial dysfunctions syndrome 9B (OMIM:620887, 1/1)
- FH: Fumaric aciduria (ORPHA:24, very rare)
- FOXA2: Combined pituitary hormone deficiencies, genetic forms (ORPHA:95494, frequent)
- FOXRED1: Isolated complex I deficiency (ORPHA:2609, very frequent); mitochondrial complex I deficiency, nuclear type 19 (OMIM:618241)
- FUT8: congenital disorder of glycosylation with defective fucosylation 1 (OMIM:618005, 1/3)
- G6PC1: glycogen storage disease due to glucose-6-phosphatase deficiency type IA (OMIM:232200)
- GALK1 (galactokinase 1): Galactokinase deficiency (ORPHA:79237, very rare)
- GALT: Classic galactosemia (ORPHA:79239, occasional)
- GATB (glutamyl-tRNA amidotransferase subunit B): combined oxidative phosphorylation deficiency 41 (OMIM:618838, 2/9)
- GATC: combined oxidative phosphorylation deficiency 42 (OMIM:618839, 2/9)
- GATM: Primary Fanconi renotubular syndrome (ORPHA:3337, very rare)
- GCDH: glutaryl-CoA dehydrogenase deficiency (OMIM:231670)
- GCSH: multiple mitochondrial dysfunctions syndrome 7 (OMIM:620423, 1/1)
- GFM1: Hepatoencephalopathy due to combined oxidative phosphorylation defect type 1 (ORPHA:137681, occasional)
- GH1: isolated growth hormone deficiency type IA (OMIM:262400, 1/1)
- GHR: Short stature due to partial GHR deficiency (ORPHA:314802, occasional); Laron syndrome (ORPHA:633, frequent)
- GHSR: Short stature due to GHSR deficiency (ORPHA:314811, very frequent)
- GJA1: Oculodentodigital dysplasia (ORPHA:2710, occasional)
- GK: inborn glycerol kinase deficiency (OMIM:307030)
- GLI2: Combined pituitary hormone deficiencies, genetic forms (ORPHA:95494, frequent); postaxial polydactyly-anterior pituitary anomalies-facial dysmorphism syndrome (OMIM:615849, 2/2)
- GLYCTK (glycerate kinase): D-glyceric aciduria (OMIM:220120, 1/3)
- GMPPA: Triple A syndrome (ORPHA:869, frequent)
- GPC3 (glypican 3): Simpson-Golabi-Behmel syndrome (ORPHA:373, frequent)
- GPC4: Simpson-Golabi-Behmel syndrome (ORPHA:373, frequent)
- GPR161: Pituitary stalk interruption syndrome (ORPHA:95496, frequent)
- GYS1: glycogen storage disease due to muscle and heart glycogen synthase deficiency (OMIM:611556, 1/1)
- H19: Silver-Russell syndrome due to an imprinting defect of 11p15 (ORPHA:231140, occasional)
- HADHA: long chain 3-hydroxyacyl-CoA dehydrogenase deficiency (OMIM:609016); Long chain 3-hydroxyacyl-CoA dehydrogenase deficiency (ORPHA:5, very frequent)
- HADHB: mitochondrial trifunctional protein deficiency 2 (OMIM:620300, 10/21)
- HESX1: Hypothyroidism due to deficient transcription factors involved in pituitary development or function (ORPHA:226307, occasional); Pituitary stalk interruption syndrome (ORPHA:95496, frequent); Combined pituitary hormone deficiencies, genetic forms (ORPHA:95494, frequent)
- HMGA2: Silver-Russell syndrome due to a point mutation (ORPHA:397590, occasional)
- HMGCL: 3-hydroxy-3-methylglutaric aciduria (OMIM:246450, 25/28)
- HMGCS2: 3-hydroxy-3-methylglutaryl-CoA synthase deficiency (ORPHA:35701, very frequent); 3-hydroxy-3-methylglutaryl-CoA synthase deficiency (OMIM:605911, 25/28)
- HNF4A: Fanconi renotubular syndrome 4 with maturity-onset diabetes of the young (OMIM:616026, 1/1)
- HRAS: Costello syndrome (OMIM:218040)
- HSD17B10: HSD10 mitochondrial disease (OMIM:300438); HSD10 disease, infantile type (ORPHA:391428, frequent)
- HYOU1: granulocytopenia with immunoglobulin abnormality (OMIM:233600, 1/1)
- IARS1 (isoleucyl-tRNA synthetase 1): growth retardation, intellectual developmental disorder, hypotonia, and hepatopathy (OMIM:617093, 1/1)
- IARS2 (isoleucyl-tRNA synthetase 2, mitochondrial): cataract-growth hormone deficiency-sensory neuropathy-sensorineural hearing loss-skeletal dysplasia syndrome (OMIM:616007, 3/3); Leigh syndrome (ORPHA:506, occasional)
- IGF1: Growth delay due to insulin-like growth factor type 1 deficiency (ORPHA:73272, occasional)
- IGF2: Silver-Russell syndrome due to an imprinting defect of 11p15 (ORPHA:231140, occasional); Silver-Russell syndrome due to a point mutation (ORPHA:397590, occasional)
- INSR: Hyperinsulinism due to INSR deficiency (ORPHA:263458, very frequent); Rabson-Mendenhall syndrome (OMIM:262190)
- IRF4: immunodeficiency 131 (OMIM:621097, 1/1)
- KCNJ11: hyperinsulinemic hypoglycemia, familial, 2 (OMIM:601820)
- KDM6A: Kabuki syndrome 1 (OMIM:147920, 1/6)
- KDM6B (lysine demethylase 6B): neurodevelopmental disorder with coarse facies and mild distal skeletal abnormalities (OMIM:618505, 1/1)
- KMT2D: Kabuki syndrome 1 (OMIM:147920, 1/6)
- LHX3: Hypothyroidism due to deficient transcription factors involved in pituitary development or function (ORPHA:226307, occasional)
- LHX4: Hypothyroidism due to deficient transcription factors involved in pituitary development or function (ORPHA:226307, occasional); Pituitary stalk interruption syndrome (ORPHA:95496, frequent); Combined pituitary hormone deficiencies, genetic forms (ORPHA:95494, frequent); 1 more
- LRPPRC: congenital lactic acidosis, Saguenay-Lac-Saint-Jean type (OMIM:220111, 3/10)
- MCCC1: 3-methylcrotonyl-CoA carboxylase 1 deficiency (OMIM:210200); 3-methylcrotonyl-CoA carboxylase deficiency (ORPHA:6, very frequent)
- MCCC2: 3-methylcrotonyl-CoA carboxylase 2 deficiency (OMIM:210210); 3-methylcrotonyl-CoA carboxylase deficiency (ORPHA:6, very frequent)
- MEN1: multiple endocrine neoplasia type 1 (OMIM:131100)
- MICOS13: combined oxidative phosphorylation deficiency 37 (OMIM:618329, 3/3)
- MLYCD: malonic aciduria (OMIM:248360); Malonic aciduria (ORPHA:943, frequent)
- MMAB: methylmalonic aciduria, cblB type (OMIM:251110, 1/1)
- MMACHC: Methylmalonic acidemia with homocystinuria, type cblC (ORPHA:79282, occasional)
- MMUT: methylmalonic aciduria due to methylmalonyl-CoA mutase deficiency (OMIM:251000, 1/1)
- MPC1: mitochondrial pyruvate carrier deficiency (OMIM:614741)
- MPV17: mitochondrial DNA depletion syndrome 6 (hepatocerebral type) (OMIM:256810, 25/45)
- MRAP: glucocorticoid deficiency 2 (OMIM:607398, 1/1)
- MRPS2: combined oxidative phosphorylation deficiency 36 (OMIM:617950, 2/2)
- MRPS28: combined oxidative phosphorylation deficiency 47 (OMIM:618958, 1/1)
- MRPS7: combined oxidative phosphorylation deficiency 34 (OMIM:617872, 2/2)
- MT-CYB: Histiocytoid cardiomyopathy (ORPHA:137675, very rare)
- MT-ND1: Isolated complex I deficiency (ORPHA:2609, very frequent)
- MT-ND2: Isolated complex I deficiency (ORPHA:2609, very frequent)
- MT-ND3: Isolated complex I deficiency (ORPHA:2609, very frequent)
- MTO1: mitochondrial hypertrophic cardiomyopathy with lactic acidosis due to MTO1 deficiency (OMIM:614702, 1/3); Mitochondrial hypertrophic cardiomyopathy with lactic acidosis due to MTO1 deficiency (ORPHA:314637, occasional)
- MTOR: macrocephaly-intellectual disability-neurodevelopmental disorder-small thorax syndrome (OMIM:616638)
- NAB2: Solitary fibrous tumor (ORPHA:2126, very rare)
- NBAS: infantile liver failure syndrome 2 (OMIM:616483)
- NDUFA1 (NADH:ubiquinone oxidoreductase subunit A1): Isolated complex I deficiency (ORPHA:2609, very frequent)
- NDUFA11: Isolated complex I deficiency (ORPHA:2609, very frequent)
- NDUFA6: Isolated complex I deficiency (ORPHA:2609, very frequent); mitochondrial complex I deficiency, nuclear type 33 (OMIM:618253, 1/4)
- NDUFA9 (NADH:ubiquinone oxidoreductase subunit A9): Isolated complex I deficiency (ORPHA:2609, very frequent)
- NDUFAF1: Isolated complex I deficiency (ORPHA:2609, very frequent)
- NDUFAF2: Isolated complex I deficiency (ORPHA:2609, very frequent)
- NDUFAF3: Isolated complex I deficiency (ORPHA:2609, very frequent)
- NDUFAF4: Isolated complex I deficiency (ORPHA:2609, very frequent)
- NDUFAF5: Isolated complex I deficiency (ORPHA:2609, very frequent)
- NDUFAF6: Primary Fanconi renotubular syndrome (ORPHA:3337, very rare)
- NDUFAF8 (NADH:ubiquinone oxidoreductase complex assembly factor 8): Isolated complex I deficiency (ORPHA:2609, very frequent)
- NDUFB10: Isolated complex I deficiency (ORPHA:2609, very frequent)
- NDUFB11: Isolated complex I deficiency (ORPHA:2609, very frequent)
- NDUFB3: Isolated complex I deficiency (ORPHA:2609, very frequent)
- NDUFB9: Isolated complex I deficiency (ORPHA:2609, very frequent)
- NDUFS1: Isolated complex I deficiency (ORPHA:2609, very frequent)
- NDUFS2: Isolated complex I deficiency (ORPHA:2609, very frequent)
- NDUFS3: Isolated complex I deficiency (ORPHA:2609, very frequent)
- NDUFS4: Isolated complex I deficiency (ORPHA:2609, very frequent); mitochondrial complex I deficiency, nuclear type 1 (OMIM:252010)
- NDUFS6: Isolated complex I deficiency (ORPHA:2609, very frequent)
- NDUFS7: Isolated complex I deficiency (ORPHA:2609, very frequent)
- NDUFS8: Isolated complex I deficiency (ORPHA:2609, very frequent)
- NDUFV1: Isolated complex I deficiency (ORPHA:2609, very frequent)
- NDUFV2 (NADH:ubiquinone oxidoreductase core subunit V2): Isolated complex I deficiency (ORPHA:2609, very frequent)
- NFKB2: immunodeficiency, common variable, 10 (OMIM:615577)
- NFS1: combined oxidative phosphorylation deficiency 52 (OMIM:619386, 4/6)
- NNT: glucocorticoid deficiency 4 (OMIM:614736)
- NR1H4: cholestasis, progressive familial intrahepatic, 5 (OMIM:617049, 3/4)
- NR3C1 (nuclear receptor subfamily 3 group C member 1): glucocorticoid resistance (OMIM:615962); Generalized glucocorticoid resistance syndrome (ORPHA:786, occasional)
- NSD1: Sotos syndrome (OMIM:117550, 2/2)
- NUBPL: Isolated complex I deficiency (ORPHA:2609, very frequent)
- ODC1 (ornithine decarboxylase 1): neurodevelopmental disorder with alopecia and brain abnormalities (OMIM:619075, 1/1)
- OPLAH: 5-oxoprolinase deficiency (ORPHA:33572, occasional)
- OTC: Ornithine transcarbamylase deficiency (ORPHA:664, very frequent)
- OTX2: pituitary hormone deficiency, combined, 6 (OMIM:613986, 1/2); syndromic microphthalmia type 5 (OMIM:610125, 1/1); Combined pituitary hormone deficiencies, genetic forms (ORPHA:95494, frequent)
- PC: pyruvate carboxylase deficiency disease (OMIM:266150, 4/17)
- PCCA: propionic acidemia (OMIM:606054); Propionic acidemia (ORPHA:35, very frequent)
- PCCB: propionic acidemia (OMIM:606054); Propionic acidemia (ORPHA:35, very frequent)
- PCK1: phosphoenolpyruvate carboxykinase deficiency, cytosolic (OMIM:261680, 1/1)
- PCK2 (phosphoenolpyruvate carboxykinase 2, mitochondrial): phosphoenolpyruvate carboxykinase deficiency, mitochondrial (OMIM:261650)
- PET100: mitochondrial complex IV deficiency, nuclear type 12 (OMIM:619055, 1/1)
- PEX1: peroxisome biogenesis disorder 1A (Zellweger) (OMIM:214100, 1/1)
- PGM1: PGM1-congenital disorder of glycosylation (OMIM:614921, 21/21)
- PHKA1: glycogen storage disease IXd (OMIM:300559, 1/1)
- PHKA2: Glycogen storage disease due to liver phosphorylase kinase deficiency (ORPHA:264580, frequent); glycogen storage disease IXa1 (OMIM:306000, 10/15)
- PHKB: glycogen storage disease IXb (OMIM:261750, 10/15)
- PHKG2: Glycogen storage disease due to liver phosphorylase kinase deficiency (ORPHA:264580, frequent); glycogen storage disease IXc (OMIM:613027, 1/2)
- PLAG1: Silver-Russell syndrome due to a point mutation (ORPHA:397590, occasional)
- PLPBP: Pyridoxine-dependent-developmental and epileptic encephalopathy (ORPHA:3006, very rare)
- PNPO: Pyridoxamine-5-phosphate deficiency-developmental and epileptic encephalopathy (ORPHA:79096, frequent); pyridoxal phosphate-responsive seizures (OMIM:610090)
- POR: Antley-Bixler syndrome with genital anomalies and disordered steroidogenesis (OMIM:201750, 1/3)
- POU1F1: Hypothyroidism due to deficient transcription factors involved in pituitary development or function (ORPHA:226307, occasional); Combined pituitary hormone deficiencies, genetic forms (ORPHA:95494, frequent)
- PPM1B (protein phosphatase, Mg2+/Mn2+ dependent 1B): 2p21 microdeletion syndrome (ORPHA:163693, occasional)
- PPP1R15B (protein phosphatase 1 regulatory subunit 15B): Primary microcephaly-mild intellectual disability-young-onset diabetes syndrome (ORPHA:391408, frequent)
- PPP2R5D: Houge-Janssens syndrome 1 (OMIM:616355, 1/4); Houge-Janssens syndrome type 1 (ORPHA:457279, very rare)
- PREPL: 2p21 microdeletion syndrome (ORPHA:163693, occasional)
- PROKR2: Pituitary stalk interruption syndrome (ORPHA:95496, frequent)
- PROP1: Hypothyroidism due to deficient transcription factors involved in pituitary development or function (ORPHA:226307, occasional); Combined pituitary hormone deficiencies, genetic forms (ORPHA:95494, frequent); Non-acquired panhypopituitarism (ORPHA:90695, frequent)
- PTBP1: STAD syndrome (OMIM:621495, 1/1)
- PTEN: Bannayan-Riley-Ruvalcaba syndrome (ORPHA:109, occasional)
- PTF1A: permanent neonatal diabetes mellitus-pancreatic and cerebellar agenesis syndrome (OMIM:609069)
- PYGL: glycogen storage disease VI (OMIM:232700); Glycogen storage disease due to liver glycogen phosphorylase deficiency (ORPHA:369, frequent)
- QRSL1: combined oxidative phosphorylation deficiency 40 (OMIM:618835, 2/9)
- RNF125: Tenorio syndrome (OMIM:616260, 3/4)
- ROBO1 (roundabout guidance receptor 1): Pituitary stalk interruption syndrome (ORPHA:95496, frequent)
- RPL17: Diamond-Blackfan anemia 22 (OMIM:621262, 1/1)
- RRAGC: Long-Olsen-Distelmaier syndrome (OMIM:620609, 1/1)
- SAMD9: MIRAGE syndrome (OMIM:617053)
- SCO1: mitochondrial complex IV deficiency, nuclear type 4 (OMIM:619048, 1/1)
- SERAC1 (serine active site containing 1): 3-methylglutaconic aciduria with deafness, encephalopathy, and Leigh-like syndrome (OMIM:614739)
- SGPL1: nephrotic syndrome 14 (OMIM:617575)
- SLC16A1: exercise-induced hyperinsulinism (OMIM:610021)
- SLC25A20: carnitine-acylcarnitine translocase deficiency (OMIM:212138)
- SLC25A36: hyperinsulinemic hypoglycemia, familial, 8 (OMIM:620211, 3/3)
- SLC34A1: Primary Fanconi renotubular syndrome (ORPHA:3337, very rare)
- SLC37A4: glycogen storage disease Ib (OMIM:232220); glycogen storage disease Ib (OMIM:232240, 1/1); Glycogen storage disease due to glucose-6-phosphatase deficiency type Ib (ORPHA:79259, very frequent)
- SLC3A1: 2p21 microdeletion syndrome (ORPHA:163693, occasional)
- SLC52A1: ariboflavinosis (OMIM:615026)
- SNIP1: psychomotor retardation, epilepsy, and craniofacial dysmorphism (OMIM:614501, 7/35)
- SOX3: Non-acquired panhypopituitarism (ORPHA:90695, frequent)
- STAT6: Solitary fibrous tumor (ORPHA:2126, very rare)
- STIM1: combined immunodeficiency due to STIM1 deficiency (OMIM:612783, 1/3)
- SUCLG1: mitochondrial DNA depletion syndrome 9 (OMIM:245400, 2/2); Fatal infantile lactic acidosis with methylmalonic aciduria (ORPHA:17, occasional)
- TANGO2: Recurrent metabolic encephalomyopathic crises-rhabdomyolysis-cardiac arrhythmia-intellectual disability syndrome (ORPHA:480864, frequent); recurrent metabolic encephalomyopathic crises-rhabdomyolysis-cardiac arrhythmia-intellectual disability syndrome (OMIM:616878, 11/14)
- TEFM: combined oxidative phosphorylation deficiency 58 (OMIM:620451, 1/1)
- TFAM: mitochondrial DNA depletion syndrome 15 (hepatocerebral type) (OMIM:617156, 2/2)
- TFE3 (transcription factor binding to IGHM enhancer 3): intellectual developmental disorder, X-linked, syndromic, with pigmentary mosaicism and coarse facies (OMIM:301066, 2/5)
- TIMMDC1: Isolated complex I deficiency (ORPHA:2609, very frequent)
- TMEM126B: Isolated complex I deficiency (ORPHA:2609, very frequent)
- TRAPPC11: Triple A syndrome (ORPHA:869, frequent)
- TRMT10A: Primary microcephaly-mild intellectual disability-young-onset diabetes syndrome (ORPHA:391408, frequent)
- TRPM3: neurodevelopmental disorder with hypotonia, dysmorphic facies, and skeletal anomalies, with or without seizures (OMIM:620224, 1/8)
- UQCC3: mitochondrial complex III deficiency nuclear type 9 (OMIM:616111, 1/1)
- UQCRB: mitochondrial complex III deficiency nuclear type 3 (OMIM:615158, 1/1)
- UQCRC2: mitochondrial complex III deficiency nuclear type 5 (OMIM:615160, 3/3)
- UQCRH: mitochondrial complex III deficiency, nuclear type 11 (OMIM:620137, 2/2)
- WARS2: neurodevelopmental disorder, mitochondrial, with abnormal movements and lactic acidosis, with or without seizures (OMIM:617710, 1/1)
- WDR11: Pituitary stalk interruption syndrome (ORPHA:95496, frequent)
- YARS1: neurologic, endocrine, and pancreatic disease, multisystem, infantile-onset 2 (OMIM:619418, 5/7)

Genes in whose patients this phenotype was looked for and not seen (1):
- RFC4 (replication factor C subunit 4): Morimoto-Ryu-Malicdan neuromuscular syndrome (OMIM:621010, 0/1)

Further genes annotated to more specific terms (63):
ACAD8, ACADS, ACADVL, ACSL5, APC2, APPL1, BLK, CEL, CIC, CLPB, COX10, CYP11A1, DNAJC19, DOLK, DOT1L, EBP, FGF20, GCK, GeneID:105259599, GFM2, GFRA1, GLUD1, GRB10, GREB1L, GYS2,
HADH, HERC1, HNF1A, HSD3B2, HTRA2, INS, ITGA8, KCNQ1, KCNQ1OT1, KLF11, MADD, MC2R, MRPL39, MSL3, MYT1L, NEUROD1, NOS3, PAK1, PAX4, PCSK1, PDX1, POGZ, POLR1A, POMC, PRKAG2,
RET, SECISBP2, SLC1A1, SLC22A5, SLC2A2, STAR, TAFAZZIN, TBX19, TXNRD2, UCP2, WNT9B, YY1, ZRSR2
